Disease: immunodeficiency 86
Species: Homo sapiens
Database: Rat Genome Database disease ontology annotations
Description: A T cell deficiency that is characterized by susceptibility to mycobacterial disease after exposure to BCG vaccine and that has material basis in homozygous mutation in the SPPL2A gene on chromosome 15q21.
Identifier: DOID:0061056
Synonyms: IMD86; immunodeficiency 86, mycobacteriosis
Parent terms: is a autosomal recessive disease; is a T cell deficiency; is a Mycobacterium Infections
Evidence codes: IAGP association of genotype and phenotype

Genes annotated directly (1):
- SPPL2A (signal peptide peptidase like 2A): IAGP from ClinVar; IAGP from OMIM
